# ZFP69 (ZFP69 zinc finger protein)

Organism: Homo sapiens
Source: ChEA3 tissue library, liver
Content: genes co-expressed with the factor in samples of this tissue

Co-expressed genes (300):
ZNF221, C9orf43, ALKBH8, COP1, ZBTB49, ARPC4-TTLL3, GOLGA5, INMT-MINDY4, CATSPER3, ZNF45, AC008074.1, LZTFL1, RNF25, CCDC138, EIF1P7, SCFD1, ASIP, MRPS22, TSKS, AC010518.2, CST2P1, ZNF572, OR51H1, DHX40P1, TRMT61B,
ZNF622, AC002985.3, LYG1, EIF2B3, CHURC1-FNTB, DYRK4, AURKC, RBAK-RBAKDN, RP11-13L2.1, ZFP91-CNTF, RBM34, CES1P1, CTC-260E6.2, RP11-762I7.5, PMF1-BGLAP, MLH1, ZNF619, ZHX1-C8orf76, AIMP1, MYNN, RP11-282M24.1, NIF3L1, PUS7, UTP15, RP11-548K23.11,
MICAL2, MBD2, TTLL11, RNGTT, ZNF35, DDX24, VPS50, CTD-2369P2.10, KIAA0586, ZNF2, RYR1, SUPT20H, JAKMIP3, AF254982.2, RP11-12D5.6, RP13-483F6.2, CCDC112, SEPTIN2P1, PSME1, RP3-369A17.6, FANCM, RP11-366N18.5, RP11-42I10.3, RP11-521F1.1, VN1R36P,
ABC9-43961700F1.1, AC004866.1, AC005042.1, AC006133.3, AC006499.9, AC007322.5, AC008622.1, AC008641.1, AC009121.1, LINC03052, AC010086.5, AC010154.2, AC010518.3, AC011380.1, AC012363.1, AC015818.6, AC016734.1, AC018902.1, AC022210.1, AC023274.4, AC026449.1, AC027124.3, AC055866.1, AC063956.1, AC063956.2,
AC069157.1, AC069499.1, AC073130.2, AC091304.1, AC098784.1, AC104581.1, AC105009.1, AC107399.1, AC126407.1, AC137675.1, AF196972.10, AL049872.1, AL135842.1, AL138751.1, AL158839.1, AL162426.1, AL356135.1, AP001888.1, BPY2DP, CDY11P, CDY12P, CDY13P, CDY14P, CDY17P, CDY23P,
CDY2B, CDY3P, CDY5P, CDY8P, CDY9P, CH17-184J24.2, CH17-184J24.3, CH17-184J24.4, CH17-184J24.5, CH17-220P3.1, CH17-220P3.2, CH17-220P3.3, CH17-223I5.10, CH17-223I5.7, CHEK2P4, COTL1P2, CR759815.1, CR847794.1, CT476828.15, CT476828.7, CT476828.8, CTD-2031P19.4, CTD-2526L21.2, CTD-3093M3.1, CTD-3216D2.4,
DASS-23B5.2, DASS-397D15.5, DEFB108A, DEFB114, DLGAP5P1, DNAJC19P2, DNAJC19P3, DUX4L1, DUX4L2, DUX4L21, DUX4L3, DUX4L5, DUX4L6, FABP5P13, FAM90A22, FCF1P9, GU182339.6, GU182343.5, GU182353.5, GU182354.3, GU182354.5, GU182355.5, GU182358.3, HCG19P, HLA-N,
HSFY6P, HSFY7P, HSFY8P, IGHD1-1, IGHD1-14, IGHD1-20, IGHD1-26, IGHD1-7, IGHD1OR15-1A, IGHD1OR15-1B, IGHD2-21, IGHD2OR15-2A, IGHD2OR15-2B, IGHD3OR15-3A, IGHD3OR15-3B, IGHD4-11, IGHD4-17, IGHD4-23, IGHD4-4, IGHD4OR15-4A, IGHD4OR15-4B, IGHD5-12, IGHD5-18, IGHD5-24, IGHD5-5,
IGHD5OR15-5A, IGHD5OR15-5B, IGHD6-13, IGHD6-19, IGHD6-25, IGHD6-6, IGHD7-27, IGHV1OR16-2, IGHVII-15-1, IGHVII-62-1, IGHVII-65-1, IGHVIII-22-2, IGHVIII-5-1, IGHVIII-67-2, IGKV2D-19, IGKV2D-36, IGKV3D-34, IGLV3-31, IGLVI-42, IGLVVII-41-1, KB-1582A10.2, KRT18P53, KRTAP9-10P, KSR1P1, LL22NC03-23C6.15,
MICG, MRPS16P3, MTCO1P56, MTCO2P3, MTND1P1, MTND2P3, MTND3P3, MTND4LP19, MTND6P1, NDUFA5P7, NEK4P1, NMTRS-TGA3-1, OR11H2, OR1M4P, OR2N1P, OR2U2P, OR4A42P, OR4K13, OR51C4P, OR8I1P, PNPLA4P1, PRAMEF29P, RAB9AP5, RBBP4P6, RBMY2KP,
REXO1L10P, REXO1L6P, REXO1L9P, RP1-169P22.2, RP1-37N7.7, RP1-66C13.2, RP11-100N3.2, RP11-105L10.1, RP11-109F19.1, RP11-121C1.1, RP11-1236K1.11, RP11-1437A8.2, RP11-144A16.5, RP11-145M9.2, RP11-157B13.1, RP11-157B13.10, RP11-157B13.14, RP11-157F24.1, RP11-163O19.11, RP11-183E24.1, RP11-185J20.2, RP11-1O2.2, RP11-21I4.4, RP11-23E10.5, RP11-241N4.2,
RP11-248E9.4, RP11-289I10.3, RP11-296L20.1, RP11-31A23.1, RP11-324E6.8, RP11-32B5.4, RP11-332E19.1, RP11-344N17.13, RP11-344N17.2, RP11-359P14.3, RP11-373F14.1, RP11-37O16.8, RP11-390C19.1, RP11-395E19.5, RP11-404J24.1, RP11-421H10.2, RP11-432M8.4, RP11-435I10.6, RP11-441G8.1, RP11-450H5.3, RP11-463J7.1, RP11-467N20.6, RP11-467N20.8, RP11-475F14.1, RP11-483E23.12
